spermatogenic failure 11
Danio rerio, Alliance of Genome Resources disease annotations

A spermatogenic failure that is characterized by autosomal dominant inheritance of oligozoospermia and in some cases teratozoospermia and/or moderate asthenozoospermia that has material basis in mutation in the KLHL10 gene on chromosome 17q21.

Identifier: DOID:0070180
Synonyms: KLHL10-RELATED CONDITION; SPGF11
Parent terms: is a autosomal dominant disease; is a spermatogenic failure
Evidence codes: IEA electronic annotation

Associated genes (2):
- klhl10a (kelch like family member 10a): implicated via orthology, IEA based on KLHL10 (Hsa)
- klhl10b.1 (kelch like family member 10b, tandem duplicate 1): implicated via orthology, IEA based on KLHL10 (Hsa)
